Organism: Schizosaccharomyces pombe
Source: PomBase single-locus phenotype annotations

Genes whose perturbation gives this phenotype (1):
- rad3 (ATR checkpoint kinase Rad3): rad3delta (deletion, Western blot assay) PMID:29851556

Further genes annotated to more specific terms (12):
- clr4 (histone lysine H3-K9 methyltransferase (Suv39) Clr4)
- gad8 (serine/threonine protein kinase (AGC family) Gad8)
- nbs1 (Mre11 complex BRCT domain subunit Nbs1)
- rad50 (DNA repair protein Rad50)
- rgp1 (protein sat1)
- ric1 (Rab-specific(Ryh1/Ypt6) Ric1-Rgp1 guanyl-nucleotide exchange factor subunit Ric1/Sat4)
- ryh1 (Rab family GTPase Ryh1)
- sin1 (MAP kinase-interacting protein Sin1)
- ste20 (target of rapamycin complex 2 subunit ste20)
- swi6 (heterochromatin (HP1) family chromodomain protein Swi6)
- tel1 (ATM checkpoint kinase)
- tor1 (TORC2 serine/threonine protein kinase Tor1)

Phenotype: decreased histone H2A phosphorylation during vegetative growth
A cellular process phenotype observed in the vegetative growth phase of the life cycle in which histone H2A phosphorylation occurs to a lower extent than normal. All histone H2A phosphorylation may be affected, or phosphorylation of specific sites on histone H2A may be decreased.
Identifier: FYPO:0002598
Synonyms: reduced histone H2A phosphorylation
Parent terms: is a abnormal histone phosphorylation during vegetative growth
Child terms with annotated genes: decreased histone H2A phosphorylation during mitotic S phase (1); decreased histone H2A phosphorylation at centromere outer repeat during vegetative growth (1); decreased histone H2A phosphorylation at subtelomeric heterochromatin during mitotic S phase (2); decreased histone H2A phosphorylation during cellular response to ionizing radiation (4); decreased histone H2A phosphorylation during cellular response to camptothecin (7); decreased histone H2A phosphorylation during nitrogen starvation (3); decreased histone H2A phosphorylation during cellular response to methyl methanesulfonate (2)
